Transcription factor: Stat3 (signal transducer and activator of transcription 3)
Organism: Mus musculus
Source: UniBind robust binding sites (part 1 of 5)
Method: ChIP-seq peaks with a well-placed motif match, within 1000 bases of a transcription start site; from most of the collection's experiments

Genes with a site, most supported first (12844):
Gm31812, Akt2, Mrpl30, Mitd1, Il6st, Vps28, Rpl22, Psmd3, ENSMUSG00000085955, Stat3, Map3k1, ENSMUSG00000085204, Irf9, Tut1, C1rl, Sbno2, Gm37419, Bcl6, Crem, Tcf4, Dennd4b, Gm16008, Etv6, Gm16174, Pih1d1,
Aldh16a1, Lsm4, ENSMUSG00000118643, Gtf2a2, Cfap126, Sde2, Ubb, ENSMUSG00000087120, Socs3, Ripk1, Serpinb6a, Pde12, ENSMUSG00000096052, Mir7672, Lpp, Osbpl1a, ENSMUSG00000108210, Scp2, Mrpl51, Ncapd2, Zfp36, Nipa2, ENSMUSG00000087178, Irf2, Gm16675,
Jak3, Aars1, Trappc2l, Galns, Vwa5a, Arih1, Ccdc150, Slc41a1, Map3k14, ENSMUSG00000078635, Tshr, Cep128, Trip11, ENSMUSG00000093579, H4c1, H3c1, Zfp455, Plec, Nfkbiz, Runx1, Tmed7, Eif1a, Mcl1, Nsun4, C87436,
Nsmce1, Myd88, Eloc, D030040B21Rik, Aig1, Man1a, Gm16998, Tbc1d32, Bltp3b, Mir7671, Irf1, Snf8, Arf6, ENSMUSG00000052673, Fos, Nup153, Zfp458, Cep15, Gm49355, Mrpl52, Tars1, Cyrib, ENSMUSG00000005983, Ift38, ENSMUSG00000103481,
Crebrf, Taf4b, 3300002I08Rik, Wdr77, Atp5pb, Gm42890, Cpne3, Dnaja1, Mir207, Mul1, Tmem176a, Tmem176b, Hnrnpa2b1, Nlrc5, ENSMUSG00000097194, Cox7a2, Prps1, Mettl21a, Gm28982, Suco, Pnpt1, Srebf1, Glod4, Mrm3, Mtnap1,
Vcf1, Asxl2, 1110002L01Rik, Cdk7, Eny2, Nudcd1, Hapstr1, Mzt2, Rab5a, Rab18, Ino80c, Gm37169, Asxl1, 2500004C02Rik, Tiparp, 4931440P22Rik, Muc1, Crtc2, Csf1, Nipsnap3b, Fastk, Htt, Ddx51, Noc4l, Gpr146,
Stmp1, Gatad2a, Icam1, Sltm, Fbxo30, ENSMUSG00000097007, Cdk19, Gadd45b, C1d, Rtn4, Uqcrq, ENSMUSG00000085586, ENSMUSG00000093004, Adck1, Gm5655, Zfp595, Zfp825, Gm49763, Atg10, Rnf31, Psme2, Gm36738, Snu13, Nrtn, Map3k8,
4833419F23Rik, Gm50096, Efemp2, Pprc1, Taf5, Morn5, Ndufa8, Rbm45, Hipk3, Ccnl1, Gm37305, Scamp3, Nras, Dnttip2, Fgr, Hnrnpr, Gm10463, Tnip2, Nfxl1, ENSMUSG00000081282, Gtf2h3, Eif2b1, Bet1, Malsu1, Skap2,
Gm44077, Gmfg, ENSMUSG00000104113, Vrk3, Zfp473, Naf1, Mt1, Cish, Cmtm6, Ddx3x, Mmgt1, Arid5a, Clk1, Nop58, Nbeal1, Ptma, Atg16l1, Psen2, Gm31728, D730003I15Rik, Map3k5, ENSMUSG00000097742, Txnrd1, Tcp11l2, Socs2,
5730420D15Rik, Ptges3, Ikzf4, Gm26876, Ppp3r1, Prorsd1, ENSMUSG00000085165, Smarcd2, Gm11714, Qtgal, Zbtb1, Zbtb25, Ubr7, Gm20604, Gon7, Gm28051, Cltb, Rnf44, Cdk20, ENSMUSG00000113696, Zfp58, Nisch, Naa30, Bin3, Utp23,
Naprt, Maff, Twf1, Ube2l3, Gm26885, Dxo, Whr1, Fas, Surf2, Surf1, Cstad, Mrrf, Rbm18, AV039307, Ttbk2, Elmo2, ENSMUSG00000093063, Orai1, ENSMUSG00000106555, Gcc1, Lpar5, 2310001H17Rik, Coq8b, Samd4b, Btbd1,
Il18bp, Gm30717, Kif22, Katnb1, Zfp317, Cul3, Gstt2, Csnk1g2, Eef2, Helb, Esyt1, Gm29585, Lrrc75a, Mmgt2, Flot2, Id2, Crppa, ENSMUSG00000091007, Sugct, Mplkip, Serinc5, Ccno, Gm5464, Polr2f, 1700088E04Rik,
ENSMUSG00000116125, Rbx1, Soat2, Prkdc, Rmp64, Pros1, Ifnar2, Tedc2, Pim1, Hsf2bp, Cyp1b1, Tnfaip8, Tmx3, Rela, Pum3, Csf2ra, Rpp38, Prpf18, Snrnp200, 1810024B03Rik, Gpcpd1, Commd7, Tox2, Zbp1, Elf2,
Ints12, Gstcd, Rnf38, Elovl1, Pex1, Rbm48, Paqr3, Abhd11, Tmem209, Ssmem1, Hnrnpf, Apobec1, Gm5112, Strap, Nop53, ENSMUSG00000093249, Relb, Zfp94, Dmac2, Emc10, Garin5a, Plekha4, Ppp1r15a, Ppme1, C2cd3,
Fchsd2, Arl6ip1, Ssbp4, Slc35e1, ENSMUSG00000097000, Kri1, Hspa8, Plekho2, Plscr1, Stag1, Mon1a, Ndufaf3, ENSMUSG00000092915, ENSMUSG00000103103, Mir191, Gla, Hnrnph2, Vcf2, Huwe1, Il18rap, Mtfr2, Arl1, Gm4925, ENSMUSG00000040195, ENSMUSG00000087163,
Stat2, Rps27a, Clhc1, Gm12195, Rapgef6, Tnip1, Znhit3, Pnpo, Stat5b, Arsg, Klf11, Lsmem1, Gm17056, Nfkbia, Mideas, B230219D22Rik, ENSMUSG00000044081, Zfp65, Bmpr1a, Fndc3a, Osmr, Amacr, Gfus, Exosc4, Txn2,
Dnaja3, Mcm4, 1600002D24Rik, Cuta, Nfkbie, Ndc80, Mettl4-ps1, Sting1, Ankhd1, Rbm27, Gm4013, Rps14, Ndst1, Napg, Slc66a2, Syt12, Rrp12, Stn1, Nup214, Cntrl, Gpr155, ENSMUSG00000087176, Ubr1, Itpa, Sec23b,
Cpne1, Rbm12, Gm28036, Ift52, Ttpal, Ddx27, Prpf6, Intu, Gpatch4, Smg5, St7l, Capza1, Trmt10a, Mttp, Dnajb5, Akna, Dnajc8, Tmco4, Rer1, Morn1, Eif2b4, Snx17, Sbno1, ENSMUSG00000099144, Zc3hav1,
Herc6, Bhlhe40, Gm43863, Bbc3, Mark4, Gramd1a, Mrpl48, Rab6a, Mrpl17, Hsd3b7, Mcf2l, Golga7, Gm45412, Eif4ebp1, Tmem208, Fbxl9, Sntb2, ENSMUSG00000110498, Med17, Keap1, Arhgef12, C2cd2l, Mpzl3, Gm48840, Dnajc13,
Gm37563, Rbm3, Rbm3os, Tab3, Ribc1, Smc1a, Snhg6, Xrcc5, Zfp142, Bcs1l, Rc3h1, Atf6, ENSMUSG00000053925, Usf1, Nvl, Cnih4, Tspyl1, Ranbp2, Snrpd3, Gucd1, Gm29684, Rnf185, 8430429K09Rik, Irgm2, Slfn10,
Acox1, Ten1, Sphk1, Timm9, 2700049A03Rik, Abcd4, Batf, Lgals8, 4833439L19Rik, Grk6, Rasa1, Btf3, Gm9828, Il3ra, Slc4a7, Ankrd28, Gm17173, Gm49256, Lrp10, ENSMUSG00000115767, Tm9sf1, Gm49747, Abcc4, Retreg1, Hdac7,
Eef2kmt, Cebpd, Prodh, Gm49604, 9530082P21Rik, Cul7, Clpp, Tnfsf14, Cep120, Lmnb1, Malt1, Poli, Atp9b, Pi4k2a, Nfkb2, Phyh, Ptpa, Qtman, Orc4, Mbd5, Gpd2, ENSMUSG00000054181, Itga6, Rrbp1, Gins1,
Pigt, Mynn, Ccna2, Slc39a1, Sec24d, Gbp5, Gbp7, Gbp2, Cpt2, Tmem125, Miip, Fv1, Ppat, Paics, Gm33370, Gm33100, Gtpbp6, Fbxw8, Oas1c, Oas1b, Dnaaf5, ENSMUSG00000086873, Usp42, Arpc1b, Gtf3a,
Brca2, Ezh2, Thumpd3, Gm43868, Fam234b, Ergic2, 4732416N19Rik, Gsk3a, Gm44710, Zfp383, Gm44851, Coa4, Mvp, Ocel1, Nol3, Taf1c, Birc3, Dcps, Tirap, Dennd4a, Pdcd7, Rab27a, Gm17040, Il18r1, Casp8,
Eif4e2, Ctse, Gm34816, Stx11, Midn, Gm38560, Ccdc59, Mettl25, Mrps24, Thg1l, Akap10, Rpain, Nup88, Crk, Nr1d1, Cnp, Arhgap27, Arhgap27os3, Taco1, ENSMUSG00000085255, Pecam1, Milr1, Mcrip1, Smc6, Gen1,
Rps7, Eif2b2, 1700064M15Rik, Hsp90aa1, C230035I16Rik, ENSMUSG00000085603, Gm47730, Zfp457, Trappc13, Trim23, Shld3, Gm15326, ENSMUSG00000114586, Pbrm1, Ngdn, Tpt1, Gm4285, Spef2, Gm37947, Apobec3, Dennd6b, Scaf11, Dazap2, ENSMUSG00000097093, Litaf,
Eif2b5, Tra2b, 4932412D23Rik, Unkl, Treml2, Zfp24, Wdr55, Rpl17, Gm23301, Snord58b, ENSMUSG00000024869, Nudt8, 4833408A19Rik, Gm16312, Gstp3, Mark2, Gm27042, Mms19, ENSMUSG00000117848, Nrarp, Dnajc24, ENSMUSG00000074981, Ctxn2, Trpm7, Morrbid,
Zfp1001, Zmynd8, Zfp639, Selenot, Ash1l, Dap3, Cers2, ENSMUSG00000093424, Polr3gl, Magi3, Cd53, Alpk1, Mcub, Tzmp1, Topors, Yipf1, Smap2, Cdca8, Airim, Yars1, S100pbp, Stx12, Sdf4, B3galt6, Slc75a1,
Uba6, Cox18, Snrnp35, Bcl7b, Actb, Rbm28, Tnip3, Krcc1, Mir8112, Foxp1, 0610040F04Rik, Tfpt, Prpf31, Isoc2b, Zfp446, Gm29763, Pgap2, Nup98, Trim30a, Far1, Bola2, Slx1b, Rnh1, Ppp1r3b, Gm45469,
Hmox1, Hook2, Dok4, Nfat5, Pkd1l3, Gan, Birc2, ENSMUSG00000059658, Mtfmt, ENSMUSG00000111839, Csrnp1, Kdm5c, Gpr55, Gm15371, Lamc2, Dhx9, Rnasel, Nuf2, Angel2, Gm37095, Ube2d1, Icosl, Adat3, Scamp4, ENSMUSG00000090230,
Poc1b, Gm48851, Pa2g4, Cd63, Osm, Ap1b1, B3gnt2, Phykpl, 4930412M03Rik, Shmt1, Nlrp1b, Taok1, Usp32, Nbr1, Rundc3a, Cyb561, Gm9910, Slc16a6, Foxj1, ENSMUSG00000085434, Klhl28, Togaram1, Sav1, Ippk, Zfp429,
ENSMUSG00000113631, Cenph, Pde4d, Mir1904, Ankrd55, Pip4p1, Polr3d, Mir320, Slc25a30, Gpr18, Pabpc1, Azin1, Gm49077, Myc, Ago2, Ddx17, Chkb, ENSMUSG00000079242, Gm44502, Cela1, 4632428C04Rik, Il10rb, Wdr24, Flot1, Nfya,
Oard1, Twsg1, Heatr5b, Gpatch11, Tcerg1, Dctn4, Ldlrad4, Lrfn4, Rps6ka4, Tmem179b, Ints5, Asrgl1, ENSMUSG00000024658, A430093F15Rik, Jak2, Sgms1, Sgms1os1, Tm9sf3, Dusp5, Traf2, Mapda, Lcmt2, Tmem87b, Ppp1r16b, Cct3,
Tsacc, Arhgef2, Pbxip1, ENSMUSG00000106383, Txnip, ENSMUSG00000087610, Rbm15, Gclm, Ube2d3, 4930539J05Rik, Gm11822, Efcab14, Thrap3, Srsf4, E2f2, Espn, Sri, Gm15730, Abcb1b, Gm5106, Psmc2, Dnajc2, Gm43809, Gm43852, Tbc1d14,
Ociad1, Nudt9, Gm43545, Btbd8, Gm42917, Rfc2, Srrt, Pilrb1, ENSMUSG00000106478, Zfp655, Lnx2, Polr1d, Lncpint, Arhgap25, Gm44198, Setmar, Brpf1, Gm43935, Parp11, Selenow, Opa3, Cic, Zfp850, Ech1, Proser3,
Arap1, ENSMUSG00000052749, Pwwp2b, Inpp5a, Cars2, ENSMUSG00000098322, Mfhas1, Fhod1, Cog4, Sf3b3, 4933408N05Rik, Gm15655, Irf8, Cgas, Gnai2, Arih2, Nckipsd, Shisa5, Ubp1, Cmc1, Gm17399, Uxt, A230072C01Rik, Gm38319, Slc39a10,
Gm37760, Stk11ip, Farsb, Mrpl44, Gm28884, Relch, Pign, ENSMUSG00000103348, Il24, Gm37954, Uchl5, Ro60, Gm29170, C230024C17Rik, ENSMUSG00000102363, Mtarc2, Lats1, Txlnb, Hint3, Rev3l, Traf3ip2os1, Pdss2, Ppa1, Egr2, ENSMUSG00000112402,
Gm11998, Fbxw11, Gm12185, Eif5a, Nek8, Tlcd1, Abi3, Gngt2, Cdk5rap3, D030028A08Rik, Dnajc7, Nkiras2, Amz2, H3f3b, Sf3b6, Eapp, ENSMUSG00000096349, 2810429I04Rik, Gtpbp4, Heatr1, H4c12, Acot13, Tdp2, Gm29675, Fgd3,
Isca1, ENSMUSG00000089875, Sdha, Ccdc127, Poc5, Gm48876, Anxa7, Psmc6, Gmpr2, Nedd8, Tbc1d4, Chrac1, Tspo, Slc38a1, Tuba1b, ENSMUSG00000116223, Smarcd1, Klhl6, Klhl24, Gtpbp8, Rwdd2b, Ifnar1, Atp5po, ENSMUSG00000087190, Vps26c,
Rsph3a, Gm1604a, Wtap, Elob, Ergic1, Dusp1, Slc37a1, Brd2, Gm50336, ENSMUSG00000092374, Ccnd3, Lrpprc, Smim33, Zfp608, Gm4221, Synpo, Gm50228, Oacyl, Mbd2, Cxxc1, Cndp2, Eml3, Rom1, Gm28935, Zfand5,
1110059E24Rik, Abhd17b, Mrpl43, Twnk, Dclre1c, Rab14, Ssb, Cdca7, Itprid2, Acp2, ENSMUSG00000086206, Arhgap1, Zfp408, Plagl2, Rpn2, Mroh8, Tgm2, Uckl1, Ect2, 1700125G22Rik, Gm12534, 5031434O11Rik, ENSMUSG00000074513, Creb3l4, Bola1,
S1pr1, Gm9889, Alg14, Arln, 4933405D12Rik, Slc39a8, Usp45, Pars2, Pdzk1ip1, Plk3, Rps8, Gm26330, Snord55, Ago3, ENSMUSG00000081647, Fam76a, Spen, Pik3cd, Park7, Ccnl2, Isg15, Akap9, Gm42602, Gm42601, Gm15446,
Bri3bp, Atp5mf, Tnpo3, Isy1, Lag3, Fgfr1op2, Ints13, Zc3h4, Arhgef1, Rab4b, Zfp84, 1600014C10Rik, Gm44899, Eef2k, Sbk1, Eif3c, Phkg2, Gm28198, ENSMUSG00000108858, Edrf1, Ptpre, 5830432E09Rik, Zfp511, Tubgcp2, Gm10033,
Usp38, Dnajb1, Samd1, Il27ra, Rnaseh2a, Junb, Slc7a6, Vps4a, Gm16208, Txnl4b, Dhx38, Ap1g1, Kars1, Terf2ip, Wwox, Slc7a5, ENSMUSG00000074052, Ccsap, Casp4, Jrkl, Panx1, Ldlr, ENSMUSG00000097155, Gm25630, Cxcr5,
Spg21, Polr2m, Rassf1, Gm45897, Timp1, Armcx6, Bhlhb9, Ly96, Mir5103, ENSMUSG00000102336, Kansl3, Vwa3b, Aff3, Cnot11, Gm17767, Fzd7, Creb1, ENSMUSG00000094655, Armc9, Dbi, Ubxn4, Camsap2, Tor1aip2, Mettl13, Ufc1,
Slamf1, Tagln2, Kif26b, Abracl, Calhm6, Scml4, 1700027J07Rik, Arid5b, Gatd3a, Agpat3, Gm47992, Sppl2b, Lsm7, Kcnmb4os2, Tmbim4, Nabp2, Dgka, Slc35e4, Gm11963, Etaa1, ENSMUSG00000086468, ENSMUSG00000092626, Xpo1, Rel, Lcp2,
Rnf145, Garin3, Med7, Trim41, Ifi47, Acsl6, Igtp, Med9, Med9os, Gabarap, Cluh, Mnt, Wsb1, Slfn5, Slfn3, Nme2, Ikzf3, Stat5a, Mlx, ENSMUSG00000065820, Nol11, Lgals3bp, Vti1b, Riox1, Gm26571,
Cipc, ENSMUSG00000053499, Wdr37, Gm48374, B3galnt2, ENSMUSG00000085331, Dusp22, Riok1, Cage1, Pak1ip1, A730081D07Rik, Cenpp, Nol8, Uimc1, Ctla2b, Gm49392, Ctla2a, Gm49391, Gm47587, Zfp759, Rsl1, Zfp456, Gm28041, Clptm1l, Cast,
9330111N05Rik, Gm4211, Rps23, Iqgap2, ENSMUSG00000047643, ENSMUSG00000114656, 4833420G17Rik, Ccser2, Osgep, Apex1, Tinf2, Gm49067, Fdft1, Mir5130, Kctd12, Gpr180, Tm9sf2, ENSMUSG00000085615, Emc2, Gm10373, Efr3a, ENSMUSG00000093387, Gpaa1, Phf21b, Asb8,
Mcrs1, 1700120C14Rik, Aaas, Gm36246, Prr13, Rrn3, Ranbp1, Trmt2a, Wdr53, Fbxo45, Rnf168, ENSMUSG00000087066, Tfg, Gm45029, Mir155hg, Mir155, Tiam1, Mpc1, Zfp983, ENSMUSG00000117070, ENSMUSG00000087693, Atp6v1g2, Nfkbil1, Runx2, ENSMUSG00000117287,
Satb1, Yju2, Gm16712, Lrg1, Fem1a, Washc1, Gm49902, Birc6, Msh6, Mettl4, 2700099C18Rik, Zeb1, ENSMUSG00000063087, ENSMUSG00000103138, Wdr36, Srfbp1, Smim3, Tcof1, Fech, Sec11c, Ehbp1l1, Gm16538, Arl2, Gm50345, Stambpl1,
Pcgf5, Aldh18a1, Zfyve27, Shoc2, Bbip1, Cacul1, ENSMUSG00000092655, Grk5, Nelfb, Tmem250, Ralgds, Ttll11, Nr4a2, Gm37004, Dusp19, Gm13686, Emc4, Stk35, Rbck1, Gm14250, Ttc14, Naa15, Slc33a1, Serpini1, Pdcd10,
Gm43121, 2010016I18Rik, Usp53, Gm43005, Cenpe, H2az1, ENSMUSG00000105676, Gbp3, Tmem68, Tgs1, Nsmaf, Trp53inp1, Atp6v0d2, Tomm5, Spata6, Mob3c, Gm25323, ENSMUSG00000077323, Gm28872, Cd52, Tmem50a, Syf2, ENSMUSG00000066178, Mtor, Camta1,
Klhl21, Gm9768, A430005L14Rik, Dffb, Cep104, Tmem240, 1500002C15Rik, Tomm7, Mrpl33, Smim20, Tbc1d1, Tmem33, Gm40314, Utp3, Gm19619, Gm43855, ENSMUSG00000105826, Fbrsl1, Pitpnb, ENSMUSG00000099219, Gm27680, Oas2, Denr, Aacs, Ran,
Vgf, Zfp113, Iqce, Fam220a, Smim10l3, ENSMUSG00000097287, 4930500F04Rik, N4bp2l2, Ahcyl2, Ssbp1, Trbv1, Gm38276, Snx10, Ppm1k, Mbd4, Ift122, Irag2, Zfp865, Napa, Bcl3, Hnrnpul1, Zfp568, E130208F15Rik, Mir9769, Chaserr,
E230029C05Rik, Lrrc51, Trim12a, Gm15133, Lat, Atxn2l, Gm25579, Nupr1, Maz, Mcmbp, Wdr11, Sigirr, Tspan4, Fadd, Rab20, ENSMUSG00000096957, Gm45555, Nsd3, Gm38414, ENSMUSG00000110289, Map1s, Pgls, Noazfp, Gm45449, Dcaf15,
Usb1, Zfp319, Dpep2, Map1lc3b, 1700019J19Rik, Dixdc1, Gm47828, Ddx10, Cep70, Gm38327, Aste1, Nek11, Parp3, Ccdc51, Tma7, Fam240a, Il13ra1, Sash3, Rlim, Phf8, Il17f, Paqr8, 6720483E21Rik, Ptp4a1, Zap70,
Nab1, ENSMUSG00000102549, Ctla4, Ino80d, Ino80dos, ENSMUSG00000102140, Idh1, Pikfyve, Cnot9, Usp37, A630001G21Rik, Dtymk, Ptpn4, 3110009E18Rik, Ptprc, Axdnd1, Cenpl, Dars2, Cd247, Arhgap30, Pigm, Kmo, Gm38293, Disp1, Rpl21-ps1,
Gm37800, Flvcr1, ENSMUSG00000097845, A330023F24Rik, Gm16897, Cr1l, Hivep2, Cited2, Tnfaip3, Ahi1, ENSMUSG00000097352, Akap7, Gm18507, Rwdd1, Gm48045, Rpf2, P4ha1, Jmjd1c, Itgb2, Arid3a, Actr6, Atp2b1, Cand1, Rassf3, ENSMUSG00000112417,
Pan2, Snora9, Snhg15, Pno1, Dnaaf10, Ublcp1, Adam19, Tgtp1, Zfp62, Cdkl3, Specc1, Elac2, Phf23, Med31, 4930563E22Rik, 1700016P03Rik, Utp6, Rffl, Slfn8, Med13, Cltc, Socs7, Eif1, Coasy, Brca1,
Jmjd6, Mettl23, Actg1, Cpsf3, ENSMUSG00000062352, Gm22973, Psen1, Cpsf2, Ndufb1, Gpr132, Gm35413, Tbce, Ggps1, H4c4, Cdkal1, Nqo2, Spin1, Gm47418, Slf1, 2210408I21Rik, Arsb, Gm47210, Ap3b1, Gm9776, Fhit,
Vcl, Arhgef3, Gm49310, Traj7, Cbln3, Khnyn, Tmtc4, Ptger4, Rictor, Cct5, Atpsckmt, Gm34150, Ubr5, Atad2, Gm37042, Eef1d, Tigd5, Sharpin, Maf1, Tmem184b, Mapk11, Ccnt1, ENSMUSG00000091050, Gm5475, Slc61a1,
Pmm2, Tmem186, Gspt1, Mir1945, Septin5, Gm49601, Zfp148, 1700007L15Rik, Cd47, 1700022E09Rik, Samsn1, Donson, Gm10785, Agpat4, ENSMUSG00000085705, Rasal3, Zbtb22, Lta, Mir6974, Ddr1, Nrm, Ppp1r18, ENSMUSG00000087443, Cenpq, Mmut,
Pex39, Tbc1d5, Slc25a23, Smchd1, Gm7400, Gm41693, Txnl1, Wdr7, Tubb6, Gm50424, Fibp, Pola2, Ehd1, Gm14963, AW112010, Pabir1, Uhrf2, Cstf2t, Zfp518a, Mir8092, Nt5c2, Xpnpep1, Gm50394, Gm17490, Il2ra,
Rexo4, Gm25541, Gm13421, Zdhhc12, Spout1, Phyhd1, Miga2, ENSMUSG00000090157, Rabepk, Lhx2, Arpc5l, Rbms1, Trp53i11, Srp14, Tmem87a, Ganc, Gatm, Gm5535, Nxt1, Eif6, Gm16098, Aar2, Rnf114, Ube2v1, Skil,
Atp11b, Il21, Gm43822, Mir8120, Crabp2, Slc50a1, Gm15417, H4c14, Gm38227, Rnf115, Polr3c, ENSMUSG00000083546, Gm43135, Gstm1, Casp8ap2, Rragd, Rars2, Orc3, Trmo, Galnt12, Alad, Macf1, Mycbp, Tmem35b, Txlna,
Epb41, ENSMUSG00000070717, Gm13033, Tmem222, Pnrc2, ENSMUSG00000101493, Prdm2, Masp2, Gm23405, ENSMUSG00000090057, Cldn12, Fgl2, Orc5, 6030443J06Rik, Prkag2, Gm43660, Nop14, Grk4, Cd38, ENSMUSG00000088646, Pds5a, Txk, Srd5a3, Cep135, Crlf2,
Tchp, Rbm19, Pheta1, ENSMUSG00000104719, Kntc1, Rsrc2, Tctn2, Gm43481, Pilrb2, Gm43495, Spdye4b, Rbak, Rac1, Rasl11a, ENSMUSG00000097321, ENSMUSG00000087846, Trbd2, Gimap4, Il12rb2, Gm44012, 1600020E01Rik, Mrps25, Atg7, ENSMUSG00000042087, Erc1,
Chd4, Mir7045, Ccnd2, Tulp3, Gm26770, Magohb, Smim10l1, Gpr19, 2810454H06Rik, Dera, Amn1, Ppp1r12c, Gm15873, Gm18973, Zfp444, Chmp2a, ENSMUSG00000108807, Mypop, Rtn2, Ercc1, Psenen, U2af1l4, Gm49396, Nr1h2, Snrnp70,
Atp10a, Il16, Eed, Fhip1b, Rps15a, Fbxl19, Or13a19, Tssc4, Snapc2, Lig4, Gm21769, Gm29243, Psd3, Cherp, Slc10a7, Rbmxl1, Asf1b, Gm10644, Farsa, ENSMUSG00000110524, Psmb10, Pdf, Cog8, Nip7, Cmtr2,
Ddx19b, Gm28324, ENSMUSG00000074026, Itgb1, Ubash3b, Gm30373, Mcam, ENSMUSG00000097617, Cbl, H2ax, ENSMUSG00000105072, Gm48853, Kmt2a, ENSMUSG00000110773, Jaml, Il10ra, Sidt2, Rexo2, Pif1, Gm15563, Ibtk, ENSMUSG00000103715, Tpbg, Bcl2a1d, Gm37560,
Atr, 1700065D16Rik, Rrp9, Uba7, Lars2, Slc35a2, Ebp, Usp9x, Ids, Sat1, Prps2, Actr1b, Map4k4, Gm37347, Tpp2, Gls, Coq10b, ENSMUSG00000103030, Cflar, Gm29596, ENSMUSG00000094050, Mcm6, Elk4, Rbbp5, 6030442K20Rik,
Zbed6, Zc3h11a, Gm26642, Gm37101, Dennd1b, Gm37045, Zbtb41, Prg4, Gm46246, Zbtb37, Gas5, Gm26224, Slc19a2, Rcsd1, Uck2, ENSMUSG00000102909, Uap1, Gm37748, Ifi204, Gm32250, Rmnd1, Dcph1, Gm49339, Lilrb4b, ENSMUSG00000045391,
Gm31763, Ado, Ccdc6, Cstb, Cdc34, Timm13, Gm48880, ENSMUSG00000112458, Spred2, Sertad2, Peli1, Cct4, Cyfip2, Hnrnpab, Xtbd1, Atox1, Ulk2, Pik3r5, Mir22hg, Ywhae, Gm11196, Slfn2, Ccl4, Heatr6, Ggnbp2,
ENSMUSG00000095969, Nme1, Nme1-nme2, Snx11, Sec14l1, ENSMUSG00000093264, Mir6935, Cybc1, Wdr45b, Ubxn2a, Nol10, ENSMUSG00000114024, Tmem18, Pik3cg, Sec23a, 5830428M24Rik, Prkch, Max, Zfyve26, Fcf1, Arel1, Vrk1, Evl, Atp5mj, ENSMUSG00000103898,
Klf6, Arid4b, H4c3, E2f3, Exoc2, ENSMUSG00000056257, Prpf4b, ENSMUSG00000113170, ENSMUSG00000100071, Gkap1, ENSMUSG00000114554, Erbin, 4933413J09Rik, Gm49616, Gm49364, Chd8, Gm43766, Traj13, Traj12, Traj11, Tgm1, Mphosph8, Btf3-ps18, Dpysl2, ENSMUSG00000114980,
Cln5, Mbnl2, Ubac2, Nadk2, Mtmr12, Zfp622, Pkhd1l1, Ext1, Zhx2, Tg, Sla, ENSMUSG00000099034, Pced1b, Pfkm, Senp1, ENSMUSG00000097150, 4930578M01Rik, ENSMUSG00000116182, Tarbp2, Nlrc3, Socs1, Snap29, Pi4ka, Crkl, Lztr1,
ENSMUSG00000087556, ENSMUSG00000099233, Gm49598, Thpo, St6gal1, Ccdc14, Slc49a4, Adprh, Cggbp1, Hspa13, Gm10791, Mx2, Zfp51, Gm49691, Prss30, Zfp598, Smim29, ENSMUSG00000116884, Taf11, Anks1, Def6, Mapk14, Kctd20, ENSMUSG00000117080, ENSMUSG00000117050,
ENSMUSG00000117575, Slc39a7, Rxrb, Gm20427, H2-DMb2, Psmb8, H2-Q4, ENSMUSG00000079505, H2-Q10, Mdc1, ENSMUSG00000090556, Rftn1, Sgo1, Crb3, Vapa, E330032C10Rik, Eif2ak2, Thada, Prkce, Rmc1, Iws1, Apc, Gm10548, Gnal, Rnaseh2c,
Ubxn1, Tmem138, Cyb561a3, Patl1, Cd274, ENSMUSG00000087783, Tnks2, Poll, Dpcd, ENSMUSG00000097636, Gm37851, Acbd5, Gm13522, Tanc1, Tank, Cobll1, ENSMUSG00000086881, Slc25a12, Dnajc10, Phf21a, Slc35c1, Itpka, Ehd4, Wdr76, Mfap1a,
Ctdspl2, Gabpb1, ENSMUSG00000098024, ENSMUSG00000077004, ENSMUSG00000082044, Tmem230, Shld1, Cst7, Bcl2l1, Mybl2, Slc9a8, Spata2, Gm14321, Cass4, Ca13, Nceh1, Fxr1, Gm43077, Fgf2, Ankrd50, Setd7, Kpna4, Gm26771, Lmna, Syt11,
Msto1, Rusc1, Krtcap2, Trim46, Tpm3, Them4, ENSMUSG00000085956, Mir8099-1, Gabpb2, Gm16740, H2ac18, Gm20634, ENSMUSG00000105610, Notch2, Wars2, Dph5, A930005H10Rik, Nfkb1, Lamtor3, Gm43689, Ctbs, Zzz3, Srsf11, Dpy19l4, Virma,
Mms22l, Ndufb6, ENSMUSG00000088892, Shb, Col15a1, Abca1, Snapc3, Gm12708, Czib, Eps15, Prdx1, Map7d1, Tmem234, Eif3i, Ifnlr1, Rcc2, Nol9, Tas1r1, Tnfrsf25, Gm37090, Gm26608, Nom1, ENSMUSG00000101678, Gtf3c2, Prr14l,
Depdc5, Ywhah, Lcorl, ENSMUSG00000105459, Dthd1, Ugdh, Gm43717, Lin54, ENSMUSG00000088742, Gfi1, ENSMUSG00000090030, Zfp932, ENSMUSG00000097863, Chfr, Pgam5, Ung, Rnf10, Bicdl1, Sh2b3, Ppp1cc, Arpc3, P2rx4, Psmd9, Rabgef1, Tmem120a,
ENSMUSG00000106237, Zkscan1, Arpc1a, Hmgb1, Gm43150, Rfc3, Slc25a13, Ndufa5, Asb15, Exoc4, Tbxas1, ENSMUSG00000044867, Gimap5, ENSMUSG00000099068, Lancl2, ENSMUSG00000088832, Hk2, Fxyd4, Kdm5a, ENSMUSG00000093409, Ltbr, Cd69, Klre1, Emp1, Arhgdib,
St8sia1, Ndufa3, Mzf1, Gm44698, Klc3, Ccdc97, Plekhg2, Hamp, ENSMUSG00000086184, AI987944, Gm17102, 2610021A01Rik, ENSMUSG00000074141, Gm15545, Prmt1, Lrrc28, Sema4b, Gm10160, Efl1, Saxo2, Nars2, C230038L03Rik, Trim21, Trim5, Gm45885,
Rpl27a, Snora3, Lyrm1, Tial1, Gm32816, Cars1, ENSMUSG00000086828, Abhd13, 2610005L07Rik, Thap1, Ppp2cb, Spcs3, Zfp781a, Gm45546, Tpm4, Smad1, Ptger1, Dnaja2, Cbfb, Zfp90, Psmd7, Acsf3, Gm39271, Ankrd11, 2810013P06Rik,
Rbm34, Casp1, Cep57, Chordc1, Zfp26, Raver1, ENSMUSG00000086016, ENSMUSG00000111497, Cdkn2d, Yipf2, Timm29, Zfp809, Prdm10, Fli1, ENSMUSG00000053889, Rpusd4, Sir2l1, Gm25558, Zfp609, Usp3, Zfp280d, Gm27253, Tmod3, Gm29164, Cep162,
Sema3b, Qars1, Trex1, Wdr48, Gm2449, Hdac6, Utp14a, Cd40lg, ENSMUSG00000084284, Apex2, Gm15232, Lypla1, Gm37988, Ncoa2, Tmem131, Unc50, Coa5, Il1r1, Ercc5, Stat4, Gtf3c3, Hspd1, Hspe1, Mpp4, Sumo1,
Raph1, Icos, Dock10, Ube2f, Pask, Ppp1r7, Clasp1, Gm37772, Pfkfb2, Gm29427, Lax1, Chit1, Adipor1, Ppp1r12b, Nek7, Klhl20, Gm37856, ENSMUSG00000103400, Ly9, ENSMUSG00000104351, Ifi209, Gm18036, Tatdn3, Nsl1, Fbxo5,
Adat2, Pex3, Bclaf1, ENSMUSG00000069713, Gm5420, ENSMUSG00000097705, Bend3, Qrsl1, Rtn4ip1, Psap, Ddx50, Hnrnph3, Gm32255, Cabcoco1, Adora2a, Dapk3, Nfic, Polr3b, ENSMUSG00000097309, Slc17a8, Btg1, Krr1, ENSMUSG00000111926, Gm35696, Ppm1h,
Mars1, Shmt2, Timeless, Bloc1s1, Drg1, Commd1, Commd1b, Vrk2, ENSMUSG00000068314, Irgm1, ENSMUSG00000082116, Gfpt2, Grm6, Rad50, Alkbh5, Flii, Zfp287, Borcs6, ENSMUSG00000072809, Ctdnep1, Elp5, ENSMUSG00000105100, Slc25a11, Rnf167, Ncbp3,
Dhrs13, Dhrs13os, Acaca, Dhrs11, 4930502E09Rik, Rnft1, Supt4a, ENSMUSG00000084796, Srsf1, Gm11508, Gm12359, Casc3, Rara, Tmem101, Atxn7l3, Strada, Ddx42, Ccdc47, Armc7, Sumo2, Exoc7, Tnrc6c, Rnf213, Dnmt3a, Hectd1,
ENSMUSG00000095590, Pole2, Gm47545, ENSMUSG00000112950, ENSMUSG00000088403, Ahsa1, Vipas39, ENSMUSG00000106561, ENSMUSG00000086689, Spata7, Ptpn21, Atxn3, Akt1, Elmo1, Gm11292, Cmah, ENSMUSG00000084788, Gmds, ENSMUSG00000113965, Gm47754, Bloc1s5, Gm47400, Eef1e1, Caml, Gm48812,
Zfp85, Polk, Cert1, ENSMUSG00000114282, Ecd, Fam149b, Sec24c, Gm26660, Gnl3, Gch1, Tep1, Gm26782, Gm49342, Pnp, Supt16, ENSMUSG00000097533, Traj21, Traj20, Traj19, Traj1, Psme1, Emc9, Pspc1, Elp3, ENSMUSG00000114446,
Ccar2, Mtrf1, Mycbp2, Rbm26, Ipo5, ENSMUSG00000102112, Gm35019, Oxr1, Fam91a1, Lratd2, ENSMUSG00000097493, Nrbp2, Ift27, Gm49694, Enthd1, Mcat, Prickle1, Amigo2, Smagp, ENSMUSG00000087384, Bmerb1, Ifitm7, Smpd4, Med15, A930003A15Rik,
Rfc4, ENSMUSG00000116733, Ccdc50, Ubxn7, Parp14, Lrrc58, Zbtb20, Cfap44, ENSMUSG00000062284, Plcxd2, Cip2a, Dzip3, D16Ertd472e, Usp16, Ifngr2, Hmgn1, Gm5491, Wdr27, 1600012H06Rik, Zfp52, Ift140, Cramp1, Cyp4f41-ps, Zfp472, Tap1,
Psmb9, Ddx39b, Dhx16, Atat1, Mir6976, Tfeb, Foxp4, Trem3, Ebi3, Plin3, Sos1, Rhoq, Gm6225, Snrpd1, Riok3, Paip2, Gm50163, Slc12a2, ENSMUSG00000076229, ENSMUSG00000117754, Pias2, Zfp236, Tesmin, Sart1, ENSMUSG00000117959,
Malat1, Gm37376, Cdca5, Zfpl1, Sf1, ENSMUSG00000079467, Sdhaf2, Cpsf7, Prpf19, Klf9, Fxn, Brd10, Gm19557, Smndc1, ENSMUSG00000117768, Cdnf, Msantd7, Hspa14, Mcm10, Upf2, Usp6nl, Itih5, Gm37520, Nebl, Sec16a,
0610009E02Rik, Phf19, Gm13448, Nr6a1, Rpl35, Gm13618, Gorasp2, Gm26558, Nfe2l2, E030042O20Rik, Aqr, Mageb3, Spg11, Atp8b4, Ubox5, Fastkd5, ENSMUSG00000085709, Tasp1, Gzf1, Sdcbp2, Psmf1, Tpx2, Nfs1, Romo1, Rbl1,
Manbal, Oser1, ENSMUSG00000099632, Ada, Zfp335, Zfp335os, Znfx1, Zfas1, Gm25878, ENSMUSG00000098430, B4galt5, Mocs3, Dpm1, ENSMUSG00000093752, Stx16, Hltf, 4930577N17Rik, P2ry12, Igsf10, Gm38186, Mrpl24, Selenbp1, Tars2, Vps45, Sec22b,
Gm15999, Slc22a15, Hipk1, Cyb561d1, Extl2, Slc30a7, Cnn3, Fam241a, Lef1, Slc9b2, Manba, Tspan5, Stpg2, Lmo4, ENSMUSG00000085295, Chd7, Wwp1, Bach2, Atosb, Tln1, Creb3, Ptbp3, ENSMUSG00000046145, Dmac1, Gm12709,
Kti12, Stil, Tmem69, ENSMUSG00000095676, Dph2, Cap1, Phactr4, Smpdl3b, Srrm1, Tardbp, Spsb1, H6pd, Tnfrsf9, ENSMUSG00000098385, Ski, Tnfrsf18, Ptpn12, Rint1, Cdk5, Cenpa, Nelfa, Rnf4, ENSMUSG00000107272, Scfd2, Rufy3,
Slc4a4, G3bp2, Alkbh2, Oasl2, Rpl6, Gm26205, Vps29, Rad9b, Kmt5a, Psph, Cct6a, Gtf2ird2, Tmem270, Myl10, Ift22, Zcwpw1, Gm42424, Mafk, Aimp2, ENSMUSG00000079109, Gm15408, B3glct, Asns, Lsm8, ENSMUSG00000106874,
Pot1a, Impdh1, Nup205, Parp12, 4930599N23Rik, Agk, Mindy4, Avl9, Il23r, Aup1, Htra2, Cct7, Pradc1, Rab43, Aldh1l1, Setd5, Gt(ROSA)26Sor, Gm44331, Phc1, Grcc10, Rnu7, Cops7a, Itfg2, Klrk1, Klrc3,
Klrc2, Pyroxd1, Itpr2, Gm25539, Epn1, Zfp78, Clcn4, Mir5620, Smg9, Rps19, Sirt2, Nfkbib, Lgals7, Spint2, Capns1, Nfkbid, Tmem147, Tmem147os, Atf5, Nup62, Nucb1, Gm44936, Klf13, ENSMUSG00000086628, Gm44835,
Polg, ENSMUSG00000108599, Ap3s2, ENSMUSG00000097699, Gm21057, Ngrn, Whamm, 3110040N11Rik, Gm45016, Tlnrd1, Relt, Numa1, Trim34a, Wee1, Btbd10, Cyp2r1, Cd2bp2, Bcl7c, Mir762, Ifitm2, Gm45717, Ing1, Champ1, Ap3m2, ENSMUSG00000054822
